PFOCR Pathway Figure Associations 2024
Organism: Homo sapiens
Source: Harmonizome
Sets of genes/proteins extracted from pathway figures in research publications using optical character recognition, updated for 2024

PMC2858867__F1: CASP10, CASP8, FADD
  ALPS - Ten Lessons from an International Workshop on a Genetic Disease of Apoptosis (Pathway Figure Optical Character Recognition, )
PMC3206384__F1: SP1, TNF
  Schematic diagram depicting the possible pathways in which NO modulates collagen type I gene expression to affect fibrosis (Pathway Figure Optical Character Recognition, )
PMC2712099__F2: AHR, AHRR, ARNT
  The aryl hydrocarbon receptor (AHR) signalling pathway (Pathway Figure Optical Character Recognition, )
PMC2727282__F7: BMP4, LRP6, TBX5, VAX2
  Proposed coloboma mechanism in Lrp6-null eyes and a possible signaling network during early eye development (Pathway Figure Optical Character Recognition, )
PMC316768__F1: SDC1, SDC2, SDC3, TRA2A
  Model of somatic sex determination in C (Pathway Figure Optical Character Recognition, )
PMC3224806__F1: APC, CXCL10, CXCL9, IFNG
  Deciphering the role of Th17 cells in human disease (Pathway Figure Optical Character Recognition, )
PMC2772702__F6: C2, MTOR, PDK1
  The PI3k/Akt signaling pathway depicting the possible sites of action by the PI3k inhibitors LY294002 and wortmannin and the Akt inhibitors Akt-VIII, Akt-V, and Akt-IV (Pathway Figure Optical Character Recognition, )
PMC2830959__F3: KRAS, NRAS
  Genetic alterations of the Ras-dependent ERK1/2 pathway in cancer (Pathway Figure Optical Character Recognition, )
PMC2707261__F1: G6PD, LDHA, SRC, TKT
  Regulation of glycolysis, glutaminolysis and de novo nucleotide biosynthesis in tumor cells (Pathway Figure Optical Character Recognition, )
PMC2774878__F2: CXCL12, CXCR4, EGF, VHL
  The role of circulating mesenchymal progenitor cells (fibrocytes) in the pathogenesis of pulmonary fibrosis. (Pathway Figure Optical Character Recognition, )
PMC2782725__F2: BAX, BID, ENDOG
  Cell cycle and acute kidney injury (Pathway Figure Optical Character Recognition, )
PMC3250614__F2: EGF, SMAD2, SMAD4, SMAD7
  TGFB signal transduction pathway and targets for therapeutic intervention (Pathway Figure Optical Character Recognition, )
PMC3131090__F1: ATG12, ATG3, MTOR, ULK1
  Negative regulation of the autophagy pathway (Pathway Figure Optical Character Recognition, )
PMC2878746__F1: ARTN, FRS2, NRTN, PSPN, RET, SRC
  Ret gene structure and signaling (Pathway Figure Optical Character Recognition, )
PMC2978002__F7: EGFR, FAS, MTOR, PTEN
  Model demonstrating the specific apoptotic effect of SREBP-1 and FAS inhibition on GBM cells bearing EGFRvIII (Pathway Figure Optical Character Recognition, )
PMC2933224__F4: GATA3, STAT3, STAT6
  Gradient Descent Optimization in Gene Regulatory Pathways (Pathway Figure Optical Character Recognition, )
PMC3017908__F6: ARRB2, GRB2, HHIP, PTEN, SHH, SUFU
  Major pathways affected in NMSC (Pathway Figure Optical Character Recognition, )
PMC2833340__F1: ATR, CDC42, CTHRC1, PTK7, ROR2, VASP
  Plane facts of PCP in the CNS (Pathway Figure Optical Character Recognition, )
PMC3055988__F2: KCND2, KCNK2, SCN10A, STAT3, TRPV1
  Further implications of G-/GM-CSF-induced JAK-STAT signaling in peripheral sensory neurons (Pathway Figure Optical Character Recognition, )
PMC3141233__F7: ATR, BLM, FANCD2
  A model for the role of FANCD2 in Ad replication-dependent recombination (Pathway Figure Optical Character Recognition, )
PMC3140958__F6: FUS, GGA2, MPI
  Protein interaction maps of the defined ratio clusters, (A) [G1_S]#3 and (B) [G1_S]#2 (Pathway Figure Optical Character Recognition, )
PMC2888641__F1: GLI1, GLI3, PTCH1, SMO
  Targeting Hedgehog - a Cancer Stem Cell Pathway (Pathway Figure Optical Character Recognition, )
PMC3218720__F2: HMGB1, IL1B, TLR2, TLR4, TLR9
  Receptors that sense danger signals released from neighboring injured retinal pigment epithelial (RPE) cells (Pathway Figure Optical Character Recognition, )
PMC2917029__F8: CAV1, EGF, EGFR, PTEN
  Molecular pathway initiated by P4 signaling in BPBC cells (Pathway Figure Optical Character Recognition, )
PMC3036178__F1: LTBR, RELB, TNF, TRAF2, TRAF3
  Lymphotoxin and the immediate tumor necrosis factor (TNF) family (Pathway Figure Optical Character Recognition, )
PMC3057147__F1: GATM, MTPN, PAPPA
  Top associated network functions for miR-141 and miR-200c (Pathway Figure Optical Character Recognition, )
PMC3048376__F5: IGF1, IL10, IL6, MTOR, STAT3, TGFA
  Training Signaling Pathway Maps to Biochemical Data with Constrained Fuzzy Logic: Quantitative Analysis of Liver Cell Responses to Inflammatory Stimuli (Pathway Figure Optical Character Recognition, )
PMC2852400__F7: BRAF, CDK4, CDKN2A, MDM2
  Inhibition of the Proprotein Convertases Represses the Invasiveness of Human Primary Melanoma Cells with Altered p53, CDKN2A and N-Ras Genes (Pathway Figure Optical Character Recognition, )
PMC2768486__F10: ACTR2, BMP2, BMP4, BMP6, BMP7
  Possible mechanism by which BMPs and estrogen regulate GNRH production by GT1-7 cells (Pathway Figure Optical Character Recognition, )
PMC10741662__F1: APC, APCDD1, CDH1, CTNNB1, LRP5, LRP6
  WNT/Beta-catenin signaling pathway (Pathway Figure Optical Character Recognition, )
